PKNOX2 (Homo sapiens): relations recorded in MSigDB transcription factor motif sets

PKNOX2 has its expression controlled by CEBPA; CEBPB; ESRRA; FOXO4; HLF; JUN; POU2F1.